Checkpoint kinase-1 (CHK1)
Therapeutic Target Database, clinical trial target

Gene: CHEK1
Synonyms: Serine/threonine-protein kinase Chk1; Chk1; Cell cycle checkpoint kinase; CHK1 checkpoint homolog
Class: Kinase
EC number: EC 2.7.11.1
Function: May also negatively regulate cell cycle progression during unperturbed cell cycles. This regulation is achieved by a number of mechanisms that together help to preserve the integrity of the genome. Recognizes the substrate consensus sequence [R-X-X-S/T]. Binds to and phosphorylates CDC25A, CDC25B and CDC25C. Phosphorylation of CDC25A at 'Ser-178' and 'Thr-507' and phosphorylation of CDC25C at 'Ser-216' creates binding sites for 14-3-3 proteins which inhibit CDC25A and CDC25C. Phosphorylation of CDC25A at 'Ser-76', 'Ser-124', 'Ser-178', 'Ser-279' and 'Ser-293' promotes proteolysis of CDC25A. Phosphorylation of CDC25A at 'Ser-76' primes the protein for subsequent phosphorylation at 'Ser-79', 'Ser-82' and 'Ser-88' by NEK11, which is required for polyubiquitination and degradation of CDCD25A. Inhibition of CDC25 leads to increased inhibitory tyrosine phosphorylation of CDK-cyclin complexes and blocks cell cycle progression. Also phosphorylates NEK6. Binds to and phosphorylates RAD51 at 'Thr-309', which promotes the release of RAD51 from BRCA2 and enhances the association of RAD51 with chromatin, thereby promoting DNA repair by homologous recombination. Phosphorylates multiple sites within the C-terminus of TP53, which promotes activation of TP53 by acetylation and promotes cell cycle arrest and suppression of cellular proliferation. Also promotes repair of DNA cross-links through phosphorylation of FANCE. Binds to and phosphorylates TLK1 at 'Ser-743', which prevents the TLK1-dependent phosphorylation of the chromatin assembly factor ASF1A. This may enhance chromatin assembly both in the presence or absence of DNA damage. May also play a role in replication fork maintenance through regulation of PCNA. May regulate the transcription of genes that regulate cell-cycle progression through the phosphorylation of histones. Phosphorylates histone H3. 1 (to form H3T11ph), which leads to epigenetic inhibition of a subset of genes. May also phosphorylate RB1 to promote its interaction with the E2F family of transcription factors and subsequent cell cycle arrest. Serine/threonine-protein kinase which is required for checkpoint-mediated cell cycle arrest and activation of DNA repair in response to the presence of DNA damage or unreplicated DNA.

Drugs by highest clinical status
Phase 2: LY2603618 (modulator); SCH-900776 (inhibitor); LY2606368 (inhibitor); UCN-01 (inhibitor)
Phase 1/2: LY2880070
Phase 1: RG7741 (modulator); GDC-0425 (modulator); AZD7762 (inhibitor); MK-8776
Patented: Diamidothiazole derivative 1 (inhibitor)
Discontinued in Phase 1: RG7602 (modulator); PF-477736 (inhibitor); XL844 (modulator)
Investigative: SB 218078 (inhibitor); BIS-IMIDE A (inhibitor); Chk1-A (inhibitor); GRANULATIMIDE (inhibitor); ARRY-575 (inhibitor); 2-(cyclohexylamino)benzoic acid (inhibitor); 9-chlorobenzo[h]isoquinolin-1(2H)-one (inhibitor); 6-(3-aminopropyl)benzo[h]isoquinolin-1(2H)-one (inhibitor); A-432411 (inhibitor); N-(5,6-DIPHENYLFURO[2,3-D]PYRIMIDIN-4-YL)GLYCINE (inhibitor); S-024 (inhibitor); 6-MORPHOLIN-4-YL-9H-PURINE (inhibitor); Isogranulatimide (inhibitor); V158411; SB218078; 3-(1H-Indol-2-yl)-1H-quinolin-2-one (inhibitor); S-070 (inhibitor); 9-hydroxypyrrolo[3,4-c]carbazole-1,3(2H,6H)-dione (inhibitor); PMID17935989C25 (inhibitor); PMID20855207C25 (inhibitor); CCT244747 (inhibitor); DEBROMOHYMENIALDISINE (inhibitor); 2-(1H-indazol-3-yl)-1H-benzo[d]imidazole (inhibitor); NU-6102 (inhibitor); PMID19364658C33 (inhibitor); BX-912 (inhibitor); BX-795 (inhibitor); KN-62 (inhibitor); CI-1040 (inhibitor); 4,5,6,7-tetrabromo-1H-benzo[d][1,2,3]triazole (inhibitor); 4-[(3,5-diamino-1H-pyrazol-4-yl)diazenyl]phenol (inhibitor); Bisindolylmaleimide-I (inhibitor); RO-316233 (inhibitor)
